GO term: Smc5-Smc6 complex
Species: Candida tropicalis MYA-3404
Database: Gene Ontology annotations
Description: A conserved complex that contains a heterodimer of SMC proteins (Smc5p and Smc6p, or homologs thereof) and several other proteins, and is involved in DNA repair and maintaining cell cycle arrest following DNA damage. In S. cerevisiae, this is an octameric complex called Mms21-Smc5-Smc6 complex, with at least five of its subunits conserved in fission yeast and humans.
Identifier: GO:0030915
Parent terms: is a SUMO ligase complex; part of condensed chromosome
Aspect: cellular component
Evidence codes: IEA electronic annotation

Genes annotated directly (1):
- MMS21 (SUMO ligase): part of, IEA
